Gene list: DNA replication (GO:0006260)
Organism: Saccharomyces cerevisiae
Source: YeastEnrichr library GO Biological Process 2018
Set type: genes annotated to a Gene Ontology biological process

Genes (41):
- RFA2 (Rfa2p)
- SPT16 (chromatin-remodeling protein SPT16)
- MEC1 (protein kinase MEC1)
- HUR1 (Hur1p)
- POL1 (DNA-directed DNA polymerase alpha catalytic subunit POL1)
- ABF1 (DNA-binding protein ABF1)
- PRI1 (DNA primase subunit PRI1)
- RFA1 (replication factor A subunit protein RFA1)
- TOP1 (DNA topoisomerase 1)
- RFC4 (replication factor C subunit 4)
- RTS2 (Rts2p)
- DNA2 (bifunctional ATP-dependent DNA helicase/ssDNA endodeoxyribonuclease DNA2)
- SLX4 (Slx4p)
- PSF2 (DNA replication protein PSF2)
- CCR4 (CCR4-NOT core exoribonuclease subunit CCR4)
- RFC3 (replication factor C subunit 3)
- POB3 (FACT complex subunit POB3)
- CTF4 (chromatin-binding protein CTF4)
- DPB4 (DNA polymerase epsilon noncatalytic subunit)
- MGS1 (ssDNA-dependent ATPase MGS1)
- SLX1 (endonuclease)
- RFA3 (Rfa3p)
- PIF1 (DNA helicase PIF1)
- SWI1 (Swi1p)
- POL3 (DNA-directed DNA polymerase delta POL3)
- DPB3 (DNA polymerase epsilon noncatalytic subunit)
- SLD5 (DNA replication protein SLD5)
- MRC1 (chromatin-modulating protein MRC1)
- ECO1 (Eco1p)
- SNF2 (SWI/SNF catalytic subunit SNF2)
- RRM3 (DNA helicase)
- RFC5 (replication factor C subunit 5)
- TOF1 (Tof1p)
- RFC2 (replication factor C subunit 2)
- DPB2 (DNA polymerase epsilon noncatalytic subunit)
- PSF1 (DNA replication protein PSF1)
- PSF3 (DNA replication protein PSF3)
- PRI2 (DNA primase subunit PRI2)
- SAK1 (serine/threonine protein kinase SAK1)
- ELG1 (Elg1p)
- POL2 (DNA polymerase epsilon catalytic subunit)
